# establishment of cell polarity

Organism: Arabidopsis thaliana
Source: Gene Ontology annotations
Aspect: biological process
Evidence codes: IMP mutant phenotype

The specification and formation of anisotropic intracellular organization or cell growth patterns.

Genes annotated directly (3):
- WOX8 (WUSCHEL related homeobox 8): acts upstream of or within, IMP PMID:21316593
- WRKY2 (WRKY DNA-binding protein 2): acts upstream of or within, IMP PMID:21316593
- PAS1 (FKBP-type peptidyl-prolyl cis-trans isomerase family protein): acts upstream of or within, IMP PMID:20145257

Further genes annotated to more specific terms (7):
AT3G21660, PUX3, PUX4, PUX5, TRM6, TRM7, TRM8

Identifier: GO:0030010
Synonyms: cell polarization
Parent terms: is a establishment or maintenance of cell polarity
Child terms with annotated genes: establishment of spindle orientation (7)
